Organism: Homo sapiens
Source: ChEA3 tissue library, all tissues
Content: genes co-expressed with the factor in samples of this tissue

Co-expressed genes (300):
RP5-837J1.1, RPSAP25, CTC-359D24.3, RP11-124D2.7, FRG1, RP11-347C18.1, EEF1A1P27, RPL34P33, RP11-543E8.2, MYH4, RPS23P7, MTRNR2L13, RPL7P5, MTND5P10, RP1-146I3.1, TRIM34, RP11-215P8.1, RP11-92C4.4, RPSAP31, RP11-369G6.2, RPSAP23, RPS15AP25, RP11-313E4.1, RPS15AP9, AC068137.13,
RPL19P14, RP11-343B5.1, RP11-204K16.1, RPL35P5, RPSAP28, MYH13, COX5BP1, CTC-398G3.2, AC114755.4, ZNF462, ZNF286A, RP11-305L7.5, AC092573.2, ATP5F1BP1, RIPPLY3, RP11-52I18.1, RPL10L, RP3-406A7.1, SERF1B, ZNF43, RPL17P51, ZNF121, AC108039.1, RPL30P14, RPL4P3,
ZNF738, KB-1205A7.1, TARDBPP1, MAGI2, RP11-515E23.1, TMSB15A, ZNF286B, RP11-109P14.8, SKA2, RPL18P13, RPS7P11, GAPDHP51, FKBP3, ZNF826P, GAPDHP63, EEF1A1P24, CHD7, ZNF677, BEX3, PTBP2, MORF4L1, IQCK, ENAH, ZDHHC15, RPL29P24,
ZNF431, IMMP1L, ACVR2B, NANOG, NPM1P49, ZNF620, ZNF626, FZD3, RP11-538P18.1, SKIDA1, CENPK, RP11-15H20.8, H2AZ1, PACRGL, IPO5P1, TMEM169, ZNG1F, SARNP, FTH1P5, ZNF829, DYNLT2B, BORCS8, RPL7P11, ZNF714, MTF2,
ACTG1P21, MRPS17P1, RPAIN, LSM5, RPS8P3, NBEAL1, MRPL42, SRP14, ZBTB8A, CKS2, PDE6A, ZMYM5, PPP5D1P, COX7B, CCDC150, ARID4B, AC092569.2, CCNB1IP1, SRGAP3, RP11-147K6.2, TCEAL8, HELLS, SCDP1, AC005281.1, ZNF682,
PAX6, SDHAF4, CXADR, RPS17P2, ARHGAP28, ZNF891, CCT5P1, RP11-445P17.5, ZNF195, DDX25, RP11-759L5.2, ZC2HC1A, CBX5, DRAXIN, TCF23, NFYB, SUMO2, ATRX, CFAP97D1, RO60, GPR19, LSM12, TMSB15B, RP3-428A13.1, RP11-379K17.5,
WNK3, SOX4, C17orf75, AP003068.18, MSTN, SKP1, RPL30P2, HNRNPA3P15, COX7A2, ZNF681, ACAT2, IFT22, ZNF880, KB-1980E6.2, RNF2, TMEM105, COXFA4, MOB4, SVBP, ZNF695, GAPDHP65, PHF14, LINC02210, ZNF567, LA16C-3G11.7,
PSMD14, EIF4E, RP4-803A2.1, IFT38, RPS4XP10, RP4-740C4.5, ZNF610, DNMT3A, HMGB3, RP4-566D2.1, ZNF793, ZNF419, EPM2AIP1, RP6-218J18.2, NR6A1, LSM6, CSRP2, STRN3, UBBP1, ZBTB8B, CNOT7, GYG2P1, ZNF99, RP11-446E9.1, PAAF1,
GJD4, TM2D1, CRIPTO3, RP11-804H8.5, AC009502.1, ZNF20, ZNF730, ZNF527, HYCC2, CFAP92, TMEM97, ATP5F1AP7, ZNF660, CA5A, RPS4XP17, PTGES3L, RPL24P4, TUBB4BP7, POLR2I, ZNF100, KCNG4, HSD17B7, PTMAP8, HNRNPDL, BTF3L4,
ZNF548, AC006445.6, RPL15, RP11-307A17.2, TMEM213, RIC3, COX6CP16, SNRPGP8, SRP9, FAM227A, SSB, SRARP, ZNF713, ZNF788P, METTL6, SUMO1, GTF2F2, KCNJ5, PAQR7, AC073610.5, TAF1L, PRKAR1AP1, SLC19A4P, UFSP2, CCNB3P1,
BPHL, FBXO36, RP11-480I12.2, CRIPT, SLC7A4, SNRPD1, SNRPE, HS6ST3, OPRD1, SAR1A, MAP1B, HSP90B3P, RIMKLA, FBXO16, SSBP2, RP11-551L14.4, AC091654.7, STMN1, PCLAF, FOXB1, ZNF814, JAKMIP2, TMEM41B, ACTG1P10, NDUFA7,
BRD3, COX6CP10, AC156455.2, CEP19, RPL17P20, ATP5MJ, C1orf167, RP11-680E19.1, TTC3P1, ZNF260, AP002962.1, SPATA1, PCDH11X, CHD9, EAF1, RP11-113D6.10, RP11-646I6.3, SENP5, GUSBP2, PAPOLG, AMZ2P2, ACOXL, SRSF6, NCMAP, COL9A1

Transcription factor: ZNF625 (zinc finger protein 625)
